microRNA: hsa-miR-29c-3p
Species: Homo sapiens
Database: ENCORI (starBase), predicted sites supported by Argonaute CLIP-seq

Targets (1879):
AAR2, ABCB6, ABCB8, ABCC10, ABCE1, ABHD18, ABHD5, ABI1, ABI2, ABL2, ABLIM1, AC004687.2, AC007192.1, AC018809.3, AC025165.3, AC048338.1, AC048338.2, AC068946.2, AC069544.1, AC107871.1, AC131160.1, AC132217.2, ACBD3, ACBD5, ACER3,
ACSL4, ACTR10, ACVR1B, ACVR2A, ACVR2B, ADAM12, ADAM19, ADAM9, ADAMTS12, ADAMTS2, ADAMTS9, ADAP1, ADARB1, ADCY1, ADCY9, ADGRL1, ADIPOR2, ADNP2, ADPRS, ADSL, AEN, AFAP1, AFAP1L1, AFF4, AGAP1,
AGFG1, AGGF1, AGO1, AGPAT3, AGPAT5, AHNAK, AHR, AHSG, AICDA, AJUBA, AK2, AK4, AKAP13, AKAP5, AKT2, AKT3, AL022238.3, AL135905.2, AL391628.1, AL591806.2, ALG10, ALG10B, ALG11, ALG6, ALS2,
AMER1, AMMECR1, AMMECR1L, AMOT, AMPD3, ANGEL2, ANK3, ANKFY1, ANKRD13B, ANKRD13C, ANKRD27, ANKRD49, ANKRD50, ANKRD52, ANP32E, ANXA2, ANXA5, AP000356.5, AP001931.2, AP1G1, AP3M2, APH1A, APP, AR, AREL1,
ARF3, ARF5, ARFGAP1, ARFGEF2, ARFRP1, ARHGAP1, ARHGAP20, ARHGAP31, ARHGAP32, ARHGAP5, ARHGEF17, ARID2, ARIH2, ARK2N, ARL4C, ARL5B, ARL6IP4, ARMC8, ARNT, ARPC2, ARPC5, ARPP19, ARPP21, ARRDC3, ARRDC4,
ARSB, ASAP1, ASAP2, ASH2L, ASPH, ASTE1, ASXL2, ATAD1, ATAD2B, ATAD3A, ATAD3B, ATF7, ATG13, ATG14, ATG16L1, ATG7, ATG9A, ATM, ATOSA, ATP11B, ATP13A3, ATP1B1, ATP2A2, ATP2B1, ATP2B4,
ATP5MC1, ATP6V0A2, ATP6V0E2, ATP6V1A, ATP7B, ATPAF1, ATXN1, ATXN1L, ATXN7L3, AZIN1, B3GALT6, B4GALT1, BACE1, BACH2, BAHD1, BAK1, BBC3, BCAT1, BCAT2, BCL11A, BCL2L11, BCL2L13, BCL2L2, BCL9L, BDKRB2,
BET1L, BICD1, BICD2, BICRA, BIRC2, BIRC5, BKGD, BLCAP, BLMH, BLOC1S4, BLTP3A, BMAL1, BMF, BMP1, BPNT2, BRD3, BRD4, BRINP1, BROX, BRWD1, BRWD3, BSDC1, BSG, BTBD10, BTBD7,
BTG2, C11orf87, C12orf76, C1orf198, C1orf52, C1QTNF6, C21orf91, C2orf68, C5orf15, C5orf24, C6orf89, CA2, CABLES1, CADM2, CALM3, CALML4, CALU, CAMK1D, CAMK2G, CAMSAP2, CAND1, CANX, CAPN7, CAPRIN1, CAPRIN2,
CASP3, CASP7, CASP8, CASZ1, CAV2, CAVIN1, CBFA2T3, CBL, CBX2, CBX3, CBX5, CBX6, CCDC117, CCDC138, CCDC186, CCDC6, CCDC88A, CCDC97, CCN1, CCNA2, CCND2, CCNE1, CCNF, CCNG2, CCNJ,
CCNT2, CCNYL1, CCSAP, CCSER1, CCSER2, CCT2, CD151, CD276, CD2AP, CD58, CD59, CD81, CD83, CD93, CD99L2, CDC23, CDC25A, CDC25B, CDC37L1, CDC42, CDC42BPA, CDC42SE1, CDC42SE2, CDC7, CDCA4,
CDCA5, CDCP1, CDK16, CDK5RAP1, CDK6, CDKN1A, CDKN1B, CDKN2A, CDS2, CELF1, CELF2, CELSR3, CEMIP, CENPB, CENPV, CENPX, CEP76, CEP85L, CEP97, CFL2, CGGBP1, CHIC2, CHKB, CHMP4B, CHMP6,
CHMP7, CHRNB2, CHST3, CHSY1, CHTF8, CHURC1, CIC, CLASP1, CLCN5, CLDN1, CLDN4, CLEC2D, CLK2, CLN6, CLPTM1L, CMPK1, CMTM3, CMTM4, CMYA5, CNIH1, CNNM3, CNOT1, CNOT6, CNOT8, CNR1,
CNTN1, CNTN2, COL11A1, COL13A1, COL15A1, COL19A1, COL1A1, COL1A2, COL21A1, COL2A1, COL3A1, COL4A1, COL4A2, COL4A5, COL5A1, COL5A2, COL5A3, COL6A1, COL6A2, COL6A3, COL7A1, COL8A1, COMMD2, COMMD5, COPS5,
COPS7B, COQ8A, CORO1C, COX7A2L, CPD, CPEB3, CPS1, CPSF7, CPXM2, CRCP, CREB5, CREBRF, CREG1, CRELD1, CRKL, CSGALNACT2, CSPG4, CSRNP2, CTC1, CTDSP2, CTDSPL, CTDSPL2, CTNNBIP1, CTNND1, CTSD,
CUTC, CUX1, CXCL10, CYB561A3, CYB561D1, CYBRD1, CYCS, CYFIP1, CYREN, DAAM1, DAB2, DAB2IP, DAG1, DAZAP2, DBT, DCAF12, DCLK1, DCP1A, DCP2, DCTN5, DCUN1D4, DCUN1D5, DDI2, DDX21, DDX3X,
DDX3Y, DDX5, DDX56, DDX6, DEDD, DEF8, DENND5B, DENND6A, DENR, DEPDC1B, DERPC, DGKD, DHCR24, DHRS13, DHTKD1, DHX37, DIABLO, DICER1, DIO2, DIP2B, DIP2C, DISP2, DIXDC1, DKK1, DLD,
DLG1, DLG3, DMKN, DNAJB11, DNAJB12, DNAJC5, DNAJC8, DNM3, DNMT3A, DOK4, DOT1L, DPH2, DPP8, DPYSL2, DPYSL5, DR1, DSC2, DSG2, DSP, DTX2, DTX4, DUS2, DUSP2, DUSP22, DUSP9,
DVL3, DYM, DYNLT1, DYRK2, E2F1, E2F2, E2F7, EDARADD, EDEM1, EDEM3, EEIG1, EFEMP1, EFNA5, EFNB1, EFNB2, EFR3A, EFTUD2, EHD2, EHD3, EHMT1, EI24, EIF1AD, EIF2AK2, EIF2S1, EIF2S2,
EIF3J, EIF4EBP2, EIF4H, ELAVL1, ELF2, ELK1, ELN, ELOA, ELOVL4, ELOVL5, ELP5, EMC10, EMP1, EMSY, ENAH, ENDOD1, ENPP2, ENTPD7, EPAS1, EPB41L2, EPB41L4B, EPC1, EPHA2, EPHB3, EPHB4,
EPN2, EPS15, EPSTI1, ERBIN, ERC1, ERCC2, ERCC6, ERLIN1, ERN1, ERP44, ERRFI1, ESYT2, ETNK2, EXTL2, EXTL3, EZH2, EZR, F11R, FAAP100, FADD, FADS1, FADS2, FAF2, FAM107A, FAM135A,
FAM13B, FAM167A, FAM168A, FAM168B, FAM177A1, FAM222B, FAM234A, FAM234B, FAM241A, FAM3C, FAM53B, FAM53C, FAM76B, FANCC, FANCD2, FAR1, FASN, FASTK, FBN1, FBRS, FBXL20, FBXO10, FBXO11, FBXO28, FBXO34,
FBXO41, FBXO42, FBXO45, FBXO7, FBXW2, FBXW7, FEM1A, FEM1B, FER, FERMT2, FEZ2, FGD4, FGFR2, FGFR3, FHL3, FKBP14, FKBP4, FLCN, FLOT2, FMNL3, FNDC3A, FNDC3B, FOSL1, FOXK1, FOXN3,
FOXO3, FOXP1, FRAT2, FREM2, FRMD4B, FRMD6, FRS2, FSAF1, FSCN1, FSTL1, FYCO1, FYTTD1, FZD5, FZD6, GAB1, GABPB1, GABRB2, GALK1, GALNT10, GALNT2, GALNT4, GAN, GAR1, GARRE1, GAS2L3,
GAS7, GATA6, GATAD2B, GCNT2, GCSH, GDA, GDAP1, GDF15, GET4, GFPT1, GGCT, GID8, GINS2, GJA1, GJB1, GLI2, GLO1, GLRX5, GLS, GLUD1, GLYR1, GMEB1, GMEB2, GMFB, GMPPB,
GNAI1, GNAI2, GNAI3, GNB4, GNG12, GNG2, GNL3L, GOLGA7, GOPC, GPATCH2, GPCPD1, GPI, GPR107, GPR37, GPSM1, GPSM2, GPX1, GPX7, GRAMD2B, GREB1, GRIA2, GRIP1, GRN, GRPEL2, GRSF1,
GRWD1, GSK3B, GSKIP, GSR, GSTA4, GTF2E1, GTF3C1, GTF3C4, GTF3C5, GTPBP1, GTPBP2, GXYLT1, GXYLT2, H2AZ2, H2BC8, HAGHL, HAPSTR1, HAS2, HAS3, HAT1, HBEGF, HBP1, HDAC10, HDAC4, HDAC7,
HDGF, HDIP1, HELZ, HENMT1, HEXA, HIC2, HID1, HIF3A, HINT3, HLF, HMBOX1, HMG20A, HMGA2, HMGB1, HMGCR, HMGCS1, HMGCS2, HNF4A, HNRNPA2B1, HNRNPDL, HNRNPF, HNRNPH3, HNRNPUL2, HOOK3, HOXD9,
HPCAL4, HPSE, HRH1, HRK, HS2ST1, HS3ST3B1, HSPG2, HTATIP2, HYCC2, ID1, ID3, IFFO2, IFI30, IFT122, IGF1, IGF2, IGF2BP1, IGFBP2, IGFBP5, IGSF3, IL10RB, IL18R1, IL1RAP, IL24, IL32,
ILF3, IMP3, IMPDH1, ING3, ING5, INO80D, INSIG1, IP6K1, IPO8, IPO9, IQCJ-SCHIP1, IQSEC2, IREB2, IRF2, IRF2BP2, ISG20L2, ISL1, ISLR, ITGA2, ITGA5, ITGB1, ITM2A, ITPKB, ITPR3, ITPRIP,
JADE1, JARID2, JAZF1, JMJD1C, JMY, JOSD1, JPT1, JRK, JUN, JUP, KBTBD2, KCNAB1, KCNIP2, KCNJ10, KCNV1, KCTD10, KCTD15, KCTD20, KCTD5, KDELR2, KDM2A, KDM4B, KDM5A, KDM5B, KDM5C,
KDM5D, KDM6B, KDM7A, KHNYN, KHSRP, KIAA0513, KIAA1191, KIAA1549, KIDINS220, KIF1A, KIF1B, KIF1C, KIF20A, KIF26B, KIF5A, KIF5B, KIFC2, KLF11, KLF13, KLF2, KLF3, KLF4, KLHDC10, KLHDC3, KLHL18,
KLHL24, KLHL28, KLHL42, KLHL8, KLHL9, KMT5A, KMT5B, KMT5C, KNOP1, KPNA1, KPNA4, KPNB1, KREMEN2, KRT80, KSR2, L1CAM, L3MBTL2, LAMA2, LAMC1, LAMP1, LAMP2, LAMTOR1, LAMTOR3, LARP4B, LASP1,
LATS1, LDAF1, LDLRAD3, LDLRAP1, LEPROT, LEPROTL1, LGALS8, LHFPL2, LIFR, LIMA1, LIMS1, LMBR1, LMBR1L, LMNB1, LNPEP, LOX, LOXL2, LPGAT1, LPIN2, LPL, LPP, LRATD2, LRP6, LRRC58, LRRC59,
LRRC7, LRRC8A, LRRFIP1, LSM11, LSM14B, LTBR, LUC7L, LUC7L3, LUZP1, LYPLA1, LYRM7, LYSMD1, MACROH2A1, MAFB, MAFG, MAGEB1, MAK16, MAL, MANEAL, MAP2, MAP3K9, MAP4K4, MAP6D1, MAPK1, MAPK10,
MAPK11, MAPK12, MAPK1IP1L, MAPK8, MAPKBP1, MAPRE1, MAPRE2, MAPRE3, MARCKSL1, MARK3, MARS1, MARVELD2, MAT2A, MATCAP1, MATCAP2, MAU2, MAVS, MAZ, MBD3, MBTD1, MCCC2, MCL1, MCM10, MCMBP, MDM2,
MEAK7, MED28, MED8, MEF2D, MEGF10, MEST, METAP2, METTL21A, MEX3B, MFAP2, MFAP3, MFN2, MFSD1, MGA, MGAT4A, MGAT4B, MGAT5, MGLL, MGRN1, MIB1, MICAL3, MIDEAS, MIDN, MIEF2, MIER3,
MKLN1, MKNK2, MKRN1, MLLT11, MLXIP, MMD, MMP15, MMP16, MMP2, MOB1A, MORF4L1, MORF4L2, MPEG1, MPHOSPH6, MPST, MPZL1, MPZL3, MRE11, MRFAP1, MRPL27, MRPL32, MRPL37, MRPL50, MRPS25, MRTFA,
MRTFB, MSANTD3-TMEFF1, MSANTD4, MSH6, MSL1, MSX1, MTARC1, MTCL2, MTFR1, MTG1, MTHFR, MTMR2, MTMR4, MTMR9, MTPN, MTR, MTSS2, MTURN, MTX3, MUL1, MXD1, MXI1, MYADM, MYBBP1A, MYBL2,
MYCN, MYL6, MYO5A, N4BP3, NAA40, NACC1, NADK2, NANP, NAP1L3, NAP1L5, NAPA, NAPB, NAV1, NAV2, NAV3, NBEA, NCKAP5, NCKAP5L, NCOA3, NCOA4, NCS1, NDN, NDRG2, NDRG4, NDST1,
NDUFS6, NECAP2, NECTIN2, NEDD9, NELFB, NEMP1, NENF, NEXMIF, NF2, NFAT5, NFATC2IP, NFATC3, NFIA, NFIB, NFIC, NFIX, NFKBID, NFKBIE, NHLRC2, NHSL3, NIBAN2, NID1, NID2, NIN, NIPA1,
NIPSNAP3A, NISCH, NKAPD1, NKIRAS2, NKRF, NKTR, NLGN2, NLRX1, NMI, NNMT, NOL4L, NOTCH2, NOVA1, NPC1, NPM3, NPTX1, NR2C2, NR2C2AP, NR3C1, NRAS, NRBP1, NREP, NSD1, NSD2, NSL1,
NTN1, NTRK2, NUAK1, NUBPL, NUCB1, NUCKS1, NUFIP2, NUP160, NUP188, NUP42, NXF1, NYNRIN, OAS2, OAS3, OBSL1, OLFM3, ONECUT2, OPA1, OSBP, OSTC, OTUD1, OTUD3, OTUD4, OTULIN, P2RX5-TAX1BP3,
P2RY1, P2RY4, P3H1, P3H2, P3H4, PAFAH1B1, PAGR1, PAK6, PALD1, PALLD, PALM2AKAP2, PAN2, PANK3, PAPOLG, PAQR3, PAQR4, PAQR9, PARG, PATZ1, PBRM1, PCDHA1, PCDHA10, PCDHA11, PCDHA12, PCDHA13,
PCDHA2, PCDHA3, PCDHA4, PCDHA5, PCDHA6, PCDHA7, PCDHA8, PCDHA9, PCDHAC1, PCDHAC2, PCDHGA1, PCDHGA10, PCDHGA11, PCDHGA12, PCDHGA2, PCDHGA3, PCDHGA4, PCDHGA5, PCDHGA6, PCDHGA7, PCDHGA8, PCDHGA9, PCDHGB1, PCDHGB2, PCDHGB3,
PCDHGB4, PCDHGB5, PCDHGB6, PCDHGB7, PCDHGC3, PCDHGC4, PCDHGC5, PCF11, PCGF3, PCGF5, PCOLCE, PCSK9, PDCL, PDGFA, PDGFB, PDGFRA, PDHX, PDIK1L, PDK4, PDLIM7, PDP2, PDPK1, PDPN, PDRG1, PDS5B,
PDXK, PEDS1-UBE2V1, PER1, PER3, PEX19, PGAP1, PHACTR2, PHACTR4, PHF20L1, PHF21A, PHLDB2, PI15, PI4KA, PIAS2, PIAS4, PICALM, PIGG, PIGO, PIGS, PIK3R1, PIK3R3, PIKFYVE, PIP5K1C, PITPNA, PLA2G3,
PLAG1, PLAU, PLCD3, PLCG1, PLD3, PLEKHA1, PLEKHA3, PLEKHA5, PLEKHA8, PLEKHF2, PLEKHG3, PLEKHJ1, PLPPR2, PLSCR3, PLXNA1, PMP22, PNPLA8, POC1B-GALNT4, POFUT1, POGLUT2, POLDIP2, POLDIP3, POLE3, POLI, POLR2D,
POLR2G, POLR3D, POLR3H, POM121, POM121C, POT1, POU2F1, POU4F1, PPARD, PPIA, PPIB, PPIC, PPIF, PPM1D, PPP1CB, PPP1CC, PPP1R13B, PPP1R14C, PPP1R15B, PPP1R16B, PPP1R3B, PPP2CA, PPP2R5C, PPP3CA, PPP3R1,
PPP6C, PPT1, PPTC7, PRDM1, PRDX6, PREPL, PREX1, PRICKLE2, PRKAB2, PRKAR1A, PRKCB, PRKCE, PRKCI, PRMT2, PRMT6, PROSER1, PRPF38A, PRPF40A, PRR14L, PRRC1, PRRC2C, PSAT1, PSEN1, PSMD12, PSMD3,
PSMD7, PSME4, PSMF1, PTAR1, PTBP3, PTEN, PTGFRN, PTGIS, PTP4A1, PTPA, PTPN1, PTPN21, PTPRD, PTPRH, PTPRJ, PTTG1IP, PTX3, PURA, PURG, PXDC1, PXDN, PXYLP1, PYGB, QKI, R3HDM4,
RAB11A, RAB11FIP1, RAB11FIP2, RAB12, RAB14, RAB27A, RAB30, RAB3GAP1, RAB40C, RAB5A, RAB6B, RABL6, RAD1, RAD21, RAD9A, RAET1L, RAI14, RALA, RALGPS2, RAP2C, RAPGEF1, RAPGEFL1, RAPH1, RARG, RASA3,
RASSF8, RBAK, RBFOX1, RBFOX2, RBFOX3, RBM12, RBM15B, RBM23, RBM26, RCOR1, RDX, REPS2, RERE, REST, REV3L, REXO4, RFLNB, RFX7, RGMB, RGS1, RGS16, RHOT1, RIC1, RIC3, RICTOR,
RIMKLB, RIMS1, RIOK3, RIT1, RLF, RMDN3, RMND5A, RNASEL, RND3, RNF112, RNF122, RNF138, RNF144A, RNF144B, RNF166, RNF169, RNF19A, RNF217, RNF40, RNF43, RNPEPL1, RO60, ROR1, RORA, RPA1,
RPL13, RPL22, RPS15A, RPS24, RPS27A, RPS6KA3, RRAS2, RRM1, RTL10, RTL6, RTL8A, RTL8C, RTN3, RUBCN, RUSC1, RXRA, RYBP, RYK, RYR2, S100A1, S100A14, S100A16, SACS, SAMD4A, SAMTOR,
SAPCD2, SARM1, SASH1, SAXO6, SBK1, SCAF11, SCAI, SCAMP5, SCAP, SCARB2, SCHIP1, SCML1, SCML2, SCYL2, SDE2, SEC11A, SEC23A, SEC23IP, SEC24D, SEC31A, SELENOI, SEMA4C, SEMA6B, SENP5, SEPHS1,
SEPTIN11, SEPTIN8, SERBP1, SERINC2, SERINC3, SERP1, SERPINB9, SERPINH1, SERTAD4, SESN1, SESTD1, SET, SETD2, SETD5, SETDB1, SF3A2, SFPQ, SFXN1, SFXN3, SFXN5, SGK1, SGMS2, SGTA, SGTB, SH3BP2,
SH3BP5L, SH3GL1, SH3GL3, SH3GLB1, SH3GLB2, SH3PXD2A, SH3PXD2B, SHPRH, SHROOM2, SHTN1, SIAH1, SIAH2, SIDT2, SIKE1, SIPA1L2, SIX5, SKI, SLC16A1, SLC16A10, SLC16A14, SLC16A7, SLC19A1, SLC1A2, SLC1A5, SLC22A23,
SLC25A13, SLC25A29, SLC25A36, SLC25A37, SLC25A45, SLC26A1, SLC26A11, SLC26A6, SLC27A4, SLC29A2, SLC2A14, SLC2A3, SLC30A3, SLC30A7, SLC31A1, SLC35B2, SLC35E1, SLC36A1, SLC37A1, SLC38A7, SLC39A10, SLC39A13, SLC39A9, SLC44A1, SLC44A2,
SLC4A7, SLC5A3, SLC66A2, SLC6A14, SLC6A6, SLC71A2, SLC7A2, SLC7A5, SLC7A6, SLFN5, SMAD2, SMARCC1, SMC1A, SMG7, SMPD4, SMS, SMURF1, SMURF2, SNAP47, SNAP91, SNCA, SNIP1, SNRK, SNRNP200, SNRPD3,
SNTB2, SNX11, SNX27, SNX4, SNX8, SOCS3, SOCS7, SOWAHC, SOX12, SOX5, SOX6, SOX7, SP1, SPARC, SPATA6L, SPATS2L, SPDEF, SPDL1, SPECC1L, SPEN, SPIN1, SPIN4, SPINT1, SPNS1, SPON2,
SPPL2B, SPPL3, SPRED1, SPRTN, SPRY1, SPRY4, SPRYD3, SPTAN1, SPTBN1, SPTLC2, SPTSSA, SPTY2D1, SRC, SREBF1, SREBF2, SRGAP2, SRPK2, SRPRB, SRSF10, SRSF11, SRSF3, SS18L1, SSH2, SSR2, ST13,
ST3GAL4, ST6GAL1, ST8SIA4, STAG2, STARD10, STARD3, STARD7, STAT3, STC2, STEAP3, STIM1, STK25, STK38, STK38L, STK4, STMN3, STMP1, STRN3, STRN4, STX16, STX1A, STX1B, STX3, SUB1, SUDS3,
SULT4A1, SUN1, SUN2, SUPT4H1, SUPT5H, SUSD6, SWAP70, SYNCRIP, SYNPO, SYPL2, SYT13, SYT7, TACC1, TADA2B, TAF11, TANC1, TARBP2, TASOR, TAX1BP3, TBC1D10B, TBC1D12, TBC1D14, TBC1D24, TBCCD1, TBCEL,
TBL2, TCAF1, TCF4, TDG, TEAD1, TEAD2, TENT5C, TET1, TET2, TET3, TFAM, TFAP2C, TGFBR3, TGIF2, THBS1, THBS2, THRA, TIAM1, TICRR, TIMCC, TIMM13, TIMM17A, TIMM8B, TIMP2, TKT,
TLCD3B, TLCD5, TM4SF18, TMC7, TMED9, TMEFF1, TMEM121B, TMEM127, TMEM132A, TMEM135, TMEM141, TMEM170B, TMEM178B, TMEM179B, TMEM25, TMEM250, TMEM256-PLSCR3, TMEM63B, TMEM65, TMEM87A, TMEM94, TMF1, TMOD3, TMPRSS3, TMTC3,
TMUB2, TMX3, TNFAIP1, TNFAIP3, TNFRSF10B, TNFRSF1A, TNFSF9, TNKS2, TNRC18, TNRC6A, TNRC6B, TOP1, TOR1AIP2, TOR2A, TP53INP1, TPM1, TPX2, TRA2B, TRAF1, TRAF3, TRAF4, TRAFD1, TRAK2, TRAM2, TRIAP1,
TRIB2, TRIB3, TRIM14, TRIM16, TRIM25, TRIM37, TRIM41, TRIM44, TRIO, TRIP13, TRMT2B, TRPS1, TSC1, TSC22D3, TSFM, TSN, TSPAN14, TSPAN4, TSPAN9, TTC14, TTC19, TTC33, TTC38, TTL, TTLL4,
TTN, TTYH3, TUB, TUBA1A, TUBB2A, TUBB2B, TXN2, TXNRD1, TYRO3, TYSND1, UAP1L1, UBA3, UBA5, UBAC1, UBAC2, UBALD2, UBAP1, UBE2D4, UBE2G1, UBE2H, UBE2J2, UBE2K, UBE2M, UBE2Q1, UBE2R2,
UBE2V1, UBE2V2, UBE3C, UBN1, UBTD1, UBTD2, UBTF, UCK1, UHRF2, ULBP2, ULK1, UNC13A, UNC13B, UNK, UNKL, UQCC4, UQCR11, URM1, USB1, USP28, USP31, USP34, USP37, USP42, USP6NL,
USP9X, UTP14C, VAMP2, VANGL1, VASH1, VCL, VCPKMT, VEGFA, VGLL4, VPS13A, VPS13C, VPS16, VPS25, VPS37B, VPS37C, VTA1, WAC, WAPL, WARS1, WASF1, WASF2, WASF3, WBP1L, WDFY1, WDFY3,
WDR18, WDR26, WDR37, WDR41, WDR5, WDR7, WDR75, WDR82, WIZ, WNT10B, WNT5B, WNT7B, WSB2, WWP1, WWTR1, XBP1, XPC, XPO5, XXYLT1, YBX3, YME1L1, YOD1, YPEL2, YRDC, YTHDF1,
YWHAE, YY1, YY1AP1, ZBED10P, ZBTB10, ZBTB34, ZBTB37, ZBTB41, ZBTB43, ZBTB47, ZBTB5, ZBTB7A, ZBTB7B, ZC3HAV1L, ZCCHC14, ZCCHC17, ZCCHC24, ZCCHC3, ZDHHC17, ZDHHC5, ZFHX4, ZFP36, ZFP36L1, ZFP91, ZFTRAF1,
ZFX, ZFYVE26, ZHX1, ZHX3, ZIC5, ZKSCAN1, ZKSCAN3, ZMIZ1, ZMYM2, ZMYM3, ZNF134, ZNF189, ZNF197, ZNF200, ZNF207, ZNF28, ZNF280D, ZNF282, ZNF320, ZNF346, ZNF362, ZNF365, ZNF398, ZNF460, ZNF468,
ZNF469, ZNF507, ZNF512B, ZNF516, ZNF518B, ZNF532, ZNF548, ZNF592, ZNF609, ZNF618, ZNF639, ZNF644, ZNF652, ZNF664, ZNF697, ZNF701, ZNF714, ZNF717, ZNF761, ZNF771, ZNF776, ZNF783, ZNF787, ZNF791, ZNF800,
ZNF81, ZRANB1, ZSCAN25, ZYG11B
